Organism: Homo sapiens
Source: ChEA3 tissue library, circulatory
Content: genes co-expressed with the factor in samples of this tissue

Co-expressed genes (300):
UNC5A, CHRM4, C10orf55, GPX4, SIRT7, PIERCE1, RHPN2, DEDD2, EBI3, EPOP, DEF8, LKAAEAR1, RBM38, DNAAF3, TRIP10, CDC34, C19orf73, RASSF7, PSMA7, NDUFB11, LPAR2, SPR, RILP, B4GALNT4, FRMD8,
MRGBP, GNRH2, ASS1P12, ARHGAP39, VASP, KIFC2, TMEM102, EMC8, COMTD1, GPKOW, BP-2171C21.4, DND1, SPATA2L, WRAP73, C1orf35, C19orf25, DHX34, ADCK5, ADRM1, RHOV, HYAL3, SLC25A39, EMC9, FSD1, MRPL38,
RHOF, ARL16, LRRC46, ASIC3, TRAF4, BCAR3, LIN37, RGS19, SSNA1, TSSK3, SDHAF1, GRK6, E4F1, HINT2, SYNGR2, COMMD5, CNTROB, ELFN2, MAPK8IP1, ADAT3, DBNDD2, HES6, NABP2, PPP1R16A, SLC4A2,
DGCR6L, KRT15, EIF6, ATP6V0E2, RNF126, GLTPD2, CYSRT1, SNX15, ZSCAN21, CHCHD2, UCKL1, GPATCH3, TSEN54, RAC3, CLUH, HRAS, C1orf159, PPP1R35, TMEM54, ATG4B, PFN1, ECE2, PDRG1, IRAK1, MAF1,
SH2B2, MAPK11, GPRIN1, SLC39A4, BSG, PPCDC, ZNF408, PAQR4, CCNE1, MYEOV, DNTTIP1, LAGE3, MIIP, TMEM74B, GFER, CXXC1, CCDC137, SGF29, BRMS1, SCO2, POLR2E, RPL8, NRG2, KATNB1, TBCB,
PPFIA3, PDCD6, BCL2L1, CNIH2, FAM27B, DKKL1, CARD19, ANKRD23, SNORC, CEP131, DPH2, PAXX, RPUSD1, KLHL17, CYP27B1, SNF8, MCAT, NADK, THAP4, RELB, CCNQ, GPX1, PPM1J, RP11-392E22.5, RAB19,
HES4, MCIDAS, TMEM147, VPS37D, YDJC, ZGPAT, F12, NOSIP, WDR45B, TNK1, STARD10, MRPS34, ACD, ZNF837, MIR1199, IRF3, COMMD9, ZMYND19, PIN1, NPIPB7, KPTN, C8orf82, NXT1, C2CD4C, UBE2J2,
PODXL2, UQCRC1, ENKD1, ZNF511, TMUB1, SLC66A1, MROH6, CDK5, CTU2, CCDC22, COL11A2, TNIP2, CLDN1, DNASE1L2, NME2, TMEM160, DHDH, SDF2L1, AC012358.4, ERCC1, NT5C3B, NUBP2, ANKRD54, NOL12, ZNF335,
PAFAH1B3, MRPL41, CAMSAP3, PTGES2, AURKAIP1, NPRL2, PHC2, ATPAF2, CELSR3, URAHP, PUF60, AHCY, SLC25A10, ADISSP, GPS1, ARMC7, LL0XNC01-240C2.1, OVCA2, AC013467.1, CYC1, RBM42, GAS2L1, ZBTB48, SMPD2, ZFAND2B,
TARBP2, CMTM3, CHCHD6, DRC4, SPSB2, FAM174C, GBX2, PAQR6, APRT, ZNF787, LRFN4, TSEN34, TP53TG5, AC004556.1, SNX8, UBAC1, TRABD, SLC66A2, MYG1, NDUFB10, BID, AXIN1, SPATA33, SPINDOC, CPTP,
WASH7P, TFAP2E, PLAU, LMNTD2, FAHD2CP, NUP210, DDX28, BBLN, FA2H, PUSL1, LHB, ECHS1, NDUFS8, RALY, CSNK1G2, LRRC45, SLX1A, ETNK2, OXLD1, AAMP, CLPTM1L, BRME1, PSMB6, CIAO2B, CFAP20,
SLCO4A1, NELFB, BAD, DBNDD1, AUP1, C19orf48P, RP11-9M16.3, BOP1, FAU, CD320, UCN, KIRREL2, FBXL6, PRICKLE3, LRWD1, PRELID1, RP4-669L17.8, PXMP2, TEAD4, SACK1B, FAM169A, EXOC3, RPS19BP1, U47924.6, FPGS

Transcription factor: MAFA (MAF bZIP transcription factor A)
